Organism: Homo sapiens
Source: Harmonizome dataset HMDB Metabolites of Enzymes
Set type: metabolite
Association: protein-metabolite associations by manual literature curation
Measurement: association by literature curation

Genes (34):
APOA1 APOA4 APOA5 APOB APOC3 APOE CD36 CEL CES1 CETP CPT1A CPT1B CPT2 DGAT1 DGAT2 LIPA LIPC LIPE LIPF LIPG LPL MGLL MOGAT1 MOGAT2 MOGAT3
MTTP P4HB PLB1 PNLIP PNLIPRP1 PNLIPRP2 PNPLA3 PNPLA4 SLC27A1

Gene set: TG(16:1(9Z)/20:5(5Z,8Z,11Z,14Z,17Z)/24:1(15Z))
Link: http://www.hmdb.ca/metabolites/HMDB48991
